Organism: Mus musculus
Source: Mouse Genome Informatics, Mammalian Phenotype annotations of single-gene genotypes

Genes whose perturbation gives this phenotype (9):
- Dnm1l (dynamin 1-like): Dnm1l<Py>/Dnm1l<+> PMID:20585624
- E2f3 (E2F transcription factor 3): E2f3<tm1Lees>/E2f3<tm1Lees> PMID:11909960
- Ighmbp2 (immunoglobulin mu DNA binding protein 2): Ighmbp2<nmd-2J>/Ighmbp2<nmd-2J> PMID:15069027
- Ivns1abp (influenza virus NS1A binding protein): Ivns1abp<tm1Htno>/Ivns1abp<tm1Htno> PMID:15485691
- Mgrn1 (mahogunin, ring finger 1): Mgrn1<md-nc>/Mgrn1<md-nc> PMID:17075880; Mgrn1<md-2J>/Mgrn1<md-2J> PMID:17075880
- Nf1 (neurofibromin 1): Nf1<tm1Fcr>/Nf1<tm1Fcr> PMID:7926784
- Sting1 (stimulator of interferon response cGAMP interactor 1): Sting1<em1Jmin>/Sting1<+> PMID:28951494
- Cd47 (CD47 antigen (Rh-related antigen, integrin-associated signal transducer)): Cd47<tm1Fpl>/Cd47<tm1Fpl> PMID:18453616
- Foxp3 (forkhead box P3): Foxp3<sf>/Y PMID:2053595

Further genes annotated to more specific terms (5):
Efnb2 Elk3 Itga9 Mdfic Prox1

Phenotype: pleural effusion
accumulation of excess fluid in the pleural cavity
Identifier: MP:0010334
Synonyms: hydrothorax
Parent terms: is a abnormal respiratory system physiology; is a effusion
Child terms with annotated genes: chylothorax (5)
